# uvr

Organism: Homo sapiens
Source: Harmonizome dataset GeneRIF Biological Term Annotations
Set type: biological term
Association: gene-biological term associations from literature-supported statements describing functions of genes
Measurement: association by literature curation

Genes (11):
AHR, BRAF, FAP, HPGD, MC1R, PARP1, SHH, TP63, TRPA1, VDR, XPA
